# Arotinoid acid

Organism: Homo sapiens
Source: Probes & Drugs

Targets (31):
- ALDH1A1 (aldehyde dehydrogenase 1 family member A1): biochemical pActivity 4.44
- BLM (BLM RecQ like helicase): biochemical pActivity 4.4
- CHRM1 (cholinergic receptor muscarinic 1): biochemical pActivity 7.05
- CYP1A2 (cytochrome P450 family 1 subfamily A member 2): biochemical pActivity 4.5
- CYP26A1 (cytochrome P450 family 26 subfamily A member 1): biochemical pActivity 5.25
- CYP2C19 (cytochrome P450 family 2 subfamily C member 19): biochemical pActivity 5.4
- CYP2D6 (cytochrome P450 family 2 subfamily D member 6 (gene/pseudogene)): biochemical pActivity 7.9
- CYP3A4 (cytochrome P450 family 3 subfamily A member 4): biochemical pActivity 5.43
- FBXO3 (F-box protein 3): biochemical pActivity 4.6
- GMNN (geminin DNA replication inhibitor): biochemical pActivity 4.95
- HSD17B10 (hydroxysteroid 17-beta dehydrogenase 10): biochemical pActivity 4.6
- KDM4E (lysine demethylase 4E): biochemical pActivity 4.8
- LEF: biochemical pActivity 4.5
- LMNA (lamin A/C): biochemical pActivity 4.53
- MTOR (mechanistic target of rapamycin kinase): cellular pActivity 6.28
- NFKB1 (nuclear factor kappa B subunit 1): biochemical pActivity 5.0
- NFO: biochemical pActivity 5.0
- NPC1 (NPC intracellular cholesterol transporter 1): biochemical pActivity 5.09
- NPSR1 (neuropeptide S receptor 1): biochemical pActivity 4.9
- PMP22 (peripheral myelin protein 22): biochemical pActivity 4.07
- POLB (DNA polymerase beta): biochemical pActivity 4.45
- RAB9A (RAB9A, member RAS oncogene family): biochemical pActivity 5.05
- RARA (retinoic acid receptor alpha): agonist; biochemical pActivity 7.44; cellular pActivity 8.11
- RARB (retinoic acid receptor beta): agonist, inhibitor; biochemical pActivity 8.0; cellular pActivity 8.52
- RARG (retinoic acid receptor gamma): agonist; biochemical pActivity 7.82; cellular pActivity 8.7
- RECQL (RecQ like helicase): biochemical pActivity 4.95
- RORC (RAR related orphan receptor C): biochemical pActivity 5.03; cellular pActivity 5.05
- RXRA (retinoid X receptor alpha): biochemical pActivity 5.0
- THPO (thrombopoietin): biochemical pActivity 5.0
- TP53 (tumor protein p53): biochemical pActivity 4.4
- USP2 (ubiquitin specific peptidase 2): biochemical pActivity 4.73
